Relations of Homo sapiens KCNMB3 in MSigDB transcription factor motif sets, through Pathway Commons

KCNMB3 has its expression controlled by ATF1; ELF1; ESRRA; ETS2; IRF2; IRF8; REPIN1; SPI1; TCF12; TFAP4.